Disease: complement component 3 deficiency
Species: Xenopus tropicalis
Database: Alliance of Genome Resources disease annotations
Description: A complement deficiency that is characterized by deficiency of complement component 3 that increases susceptibility to infection and autoimmune diseases and has material basis in autosomal recessive inheritance of mutation in the C3 gene on chromosome 19p13.3, has symptom recurrent bacterial infections.
Identifier: DOID:8354
Synonyms: C3D; C3 deficiency; C3 deficiency, autosomal recessive; complement component 3 deficiency, autosomal recessive
Parent terms: is a complement deficiency
Evidence codes: IEA electronic annotation

Associated genes (8):
- LOC108646250 (complement C3): implicated via orthology, IEA based on C3 (Mmu); IEA based on C3 (Hsa)
- LOC100497914 (complement C3): implicated via orthology, IEA based on C3 (Hsa); IEA based on C3 (Mmu)
- LOC100491968 (complement C3): implicated via orthology, IEA based on C3 (Mmu); IEA based on C3 (Hsa)
- LOC100492134 (complement C3): implicated via orthology, IEA based on C3 (Mmu); IEA based on C3 (Hsa)
- LOC101734099 (complement C3): implicated via orthology, IEA based on C3 (Mmu); IEA based on C3 (Hsa)
- LOC100492966 (A.superbus venom factor 1): implicated via orthology, IEA based on C3 (Mmu); IEA based on C3 (Hsa)
- LOC100497762 (complement C3): implicated via orthology, IEA based on C3 (Hsa); IEA based on C3 (Mmu)
- c3 (complement C3): implicated via orthology, IEA based on C3 (Hsa); IEA based on C3 (Mmu)
